Pathway: Metoprolol Action Pathway
Species: Mus musculus
Database: PathWhiz, Enrichment Map gene sets
Identifier: PW000370
Note: members projected from human orthologs

Genes (40):
- Atp1b3 (ATPase, Na+/K+ transporting, beta 3 polypeptide)
- Snta1 (syntrophin, acidic 1)
- Kcnj5 (potassium inwardly-rectifying channel, subfamily J, member 5)
- Kcnj3 (potassium inwardly-rectifying channel, subfamily J, member 3)
- Cacna1g (calcium channel, voltage-dependent, T type, alpha 1G subunit)
- Adrb1 (adrenergic receptor, beta 1)
- Atp1b2 (ATPase, Na+/K+ transporting, beta 2 polypeptide)
- Kcna5 (potassium voltage-gated channel, shaker-related subfamily, member 5)
- Kcnd3 (potassium voltage-gated channel, Shal-related family, member 3)
- Tpm2 (tropomyosin 2, beta)
- Atp1a1 (ATPase, Na+/K+ transporting, alpha 1 polypeptide)
- Dlg1 (discs large MAGUK scaffold protein 1)
- Ryr2 (ryanodine receptor 2, cardiac)
- Cacnb1 (calcium channel, voltage-dependent, beta 1 subunit)
- Scn5a (sodium channel, voltage-gated, type V, alpha)
- Prkaca (protein kinase, cAMP dependent, catalytic, alpha)
- Atp1a3 (ATPase, Na+/K+ transporting, alpha 3 polypeptide)
- Atp2a2 (ATPase, Ca++ transporting, cardiac muscle, slow twitch 2)
- Kcnj8 (potassium inwardly-rectifying channel, subfamily J, member 8)
- Abcc8 (ATP-binding cassette, sub-family C member 8)
- Kcne2 (potassium voltage-gated channel, Isk-related subfamily, gene 2)
- Kcnj11 (potassium inwardly rectifying channel, subfamily J, member 11)
- Abcc9 (ATP-binding cassette, sub-family C member 9)
- Sntb2 (syntrophin, basic 2)
- Slc8a1 (solute carrier family 8 (sodium/calcium exchanger), member 1)
- Prkar1a (protein kinase, cAMP dependent regulatory, type I, alpha)
- Kcnk1 (potassium channel, subfamily K, member 1)
- Cacna2d2 (calcium channel, voltage-dependent, alpha 2/delta subunit 2)
- Cacna1c (calcium channel, voltage-dependent, L type, alpha 1C subunit)
- Kcne1 (potassium voltage-gated channel, Isk-related subfamily, member 1)
- Atp1a2 (ATPase, Na+/K+ transporting, alpha 2 polypeptide)
- Atp1b1 (ATPase, Na+/K+ transporting, beta 1 polypeptide)
- Kcnj2 (potassium inwardly-rectifying channel, subfamily J, member 2)
- Kcnq1 (potassium voltage-gated channel, subfamily Q, member 1)
- Kcnj4 (potassium inwardly-rectifying channel, subfamily J, member 4)
- Chrm2 (cholinergic receptor, muscarinic 2, cardiac)
- Kcnh2 (potassium voltage-gated channel, subfamily H (eag-related), member 2)
- Sntb1 (syntrophin, basic 1)
- Cacna1h (calcium channel, voltage-dependent, T type, alpha 1H subunit)
- Hcn4 (hyperpolarization-activated, cyclic nucleotide-gated K+ 4)
